Organism: Gallus gallus
Source: Gene Ontology annotations
Aspect: biological process
Evidence codes: IEA electronic annotation

Genes annotated directly (2):
- SLC29A3 (solute carrier family 29 member 3): involved in, IEA
- SLC29A1 (solute carrier family 29 member 1): involved in, IEA

GO term: inosine transport
The directed movement of the purine ribonucleoside inosine, also known as hypoxanthine riboside, into, out of or within a cell, or between cells, by means of some agent such as a transporter or pore.
Identifier: GO:0035340
Synonyms: hypoxanthine riboside transport
Parent terms: is a nucleoside transport
